# multiple alae

Organism: Caenorhabditis elegans
Source: WormBase phenotype annotations

Alae contain more cuticular ridges than control animals. In C. elegans alae are composed of three cuticular ridges.

Genes whose perturbation gives this phenotype (14):
- wrt-1 (Warthog protein 1 N-product): (RNAi) WBPaper00026841
- grd-8 (Ground-like domain-containing protein): (RNAi) WBPaper00026841
- wrt-7 (Warthog protein 1): (RNAi) WBPaper00026841
- grd-2 (Ground-like domain-containing protein): (RNAi) WBPaper00026841
- ptr-1 (SSD domain-containing protein): (RNAi) WBPaper00026841
- qua-1 (Protein qua-1): (RNAi) WBPaper00026841
- ptr-17 (SSD domain-containing protein): (RNAi) WBPaper00026841
- ptr-3 (SSD domain-containing protein): (RNAi) WBPaper00026841
- grd-4 (Ground-like domain-containing protein): (RNAi) WBPaper00026841
- wrt-4 (Warthog protein 4 N-product): (RNAi) WBPaper00026841
- col-19 (Cuticle collagen 19): (RNAi) WBPaper00005747
- hog-1 (HintN domain-containing protein): (RNAi) WBPaper00026841
- grd-5 (Ground-like domain-containing protein): (RNAi) WBPaper00026841
- ptr-4 (SSD domain-containing protein): (RNAi) WBPaper00026841

Identifier: WBPhenotype:0001704
Parent terms: is a alae morphology variant
